Organism: Homo sapiens
Source: Harmonizome dataset HMDB Metabolites of Enzymes
Set type: metabolite
Association: protein-metabolite associations by manual literature curation
Measurement: association by literature curation

Genes (18):
- UGT2B11 (UDP glucuronosyltransferase family 2 member B11)
- UGT2A3 (UDP glucuronosyltransferase family 2 member A3)
- UGT1A1 (UDP glucuronosyltransferase family 1 member A1)
- UGT1A8 (UDP glucuronosyltransferase family 1 member A8)
- UGT1A10 (UDP glucuronosyltransferase family 1 member A10)
- UGT2B15 (UDP glucuronosyltransferase family 2 member B15)
- UGT2A1 (UDP glucuronosyltransferase family 2 member A1 complex locus)
- UGT2B17 (UDP glucuronosyltransferase family 2 member B17)
- UGT2B4 (UDP glucuronosyltransferase family 2 member B4)
- UGT1A7 (UDP glucuronosyltransferase family 1 member A7)
- UGT1A4 (UDP glucuronosyltransferase family 1 member A4)
- UGT1A9 (UDP glucuronosyltransferase family 1 member A9)
- UGT1A3 (UDP glucuronosyltransferase family 1 member A3)
- UGT2B7 (UDP glucuronosyltransferase family 2 member B7)
- GUSB (glucuronidase beta)
- UGT2B28 (UDP glucuronosyltransferase family 2 member B28)
- UGT1A5 (UDP glucuronosyltransferase family 1 member A5)
- UGT1A6 (UDP glucuronosyltransferase family 1 member A6)

Gene set: Thyroxine glucuronide
Link: http://www.hmdb.ca/metabolites/HMDB10326
